Kinase: Akt1 (Akt serine/threonine kinase 1)
Organism: Mus musculus
Source: PTMsigDB
Category: kinase substrate sites curated by PhosphoSitePlus

Substrates and sites (42):
- O70439: S126
- Rps6 (ribosomal protein S6): S236
- Esrrg (estrogen-related receptor gamma): S179
- Akt1 (Akt serine/threonine kinase 1): S473
- Cdc25b (cell division cycle 25B): S351
- Bach2 (BTB and CNC homology, basic leucine zipper transcription factor 2): S520
- Acly (ATP citrate lyase): S455
- Pikfyve (phosphoinositide kinase, FYVE type zinc finger containing): S307; S48
- Gsk3a (glycogen synthase kinase 3 alpha): S21
- Tfeb (transcription factor EB): S466
- Cs (citrate synthase): S225
- Gli2 (GLI-Kruppel family member GLI2): S230
- Tbc1d4 (TBC1 domain family, member 4): T649; S595; S324
- Q61037: S939
- Ctnnb1 (catenin beta 1): S552
- Prkaa1 (protein kinase, AMP-activated, alpha 1 catalytic subunit): S496
- Foxo1 (forkhead box O1): S253; S316; T24
- Bad (BCL2-associated agonist of cell death): S155; S112; S136
- Hcn2 (hyperpolarization-activated, cyclic nucleotide-gated K+ 2): S861
- Ptpn6 (protein tyrosine phosphatase, non-receptor type 6): T394
- Eif2ak3 (eukaryotic translation initiation factor 2 alpha kinase 3): T799
- Map3k12 (mitogen-activated protein kinase kinase kinase 12): S584; T659
- P84244: S10
- Sik2 (salt inducible kinase 2): S358
- Tcf3 (transcription factor 3): S527
- Csk (c-src tyrosine kinase): S284
- Raf1 (Raf1 proto-oncogene, serine/threonine kinase): S259
- Phb1 (prohibitin 1): T258
- Foxo3 (forkhead box O3): T32
- Lgmn (legumain): T324
- Ulk1 (unc-51 like kinase 1): S774
- Tbc1d1 (TBC1 domain family, member 1): T590
- Ccdc88a (coiled coil domain containing 88A): S1417
- Ndrg2 (N-myc downstream regulated gene 2): T348
- Gata1 (GATA binding protein 1): S310
- Pde3b (phosphodiesterase 3B, cGMP-inhibited): S273
- O88643: S21
- Mdm2 (MDM2 proto-oncogene): S163
- Grb10 (growth factor receptor bound protein 10): S455
- Panx3 (pannexin 3): S68
- Gsk3b (glycogen synthase kinase 3 beta): S9
- Map2k4 (mitogen-activated protein kinase kinase 4): S78
